Organism: Homo sapiens
Source: Enrichr library BioPlex 2017
Set type: proteins that physically interact with the named protein or belong to its complex
Resource: http://bioplex.hms.harvard.edu/

Genes (11):
ACTB ACTBL2 CMTR1 CORO1A FBLIM1 FKBP10 HNRNPLL MARK2 MARK3 TEX28 UHRF1

Gene list: TMCC2
